# Weill-Marchesani syndrome 1

Organism: Rattus norvegicus
Source: Alliance of Genome Resources disease annotations
Evidence codes: IEA electronic annotation

A Weill-Marchesani syndrome that has material basis in homozygous or compound heterozygous mutation in the ADAMTS10 gene on chromosome 19p13.

Associated genes (1):
- Adamts10 (ADAM metallopeptidase with thrombospondin type 1 motif, 10): implicated via orthology, IEA based on ADAMTS10 (Hsa)

Identifier: DOID:0061273
Synonyms: ADAMTS10-RELATED CONDITION; WMS1
Parent terms: is a Weill-Marchesani syndrome; is a autosomal recessive disease
